Set: Pure red cell aplasia
Species: Homo sapiens
Database: Enrichr library Rare Diseases AutoRIF Gene Lists
Set type: genes associated with a disease
Resource: https://amp.pharm.mssm.edu/geneshot/

Genes (125):
SPR RPL35 RPS27 GATA1 POMC RPL8 PIM1 SRI EPO C3 RPL7 CASP3 EPOR CD19 RPL29 RPLP2 RPL31 TSR2 CEACAM5 CDA BAX EFS PML CDK2 ADA
TP53 RPL14 CRB3 MTOR RPL6 RPS10 RPL26 RPS25 TAL1 BMF CD52 CDKN1A MAL FAS SBDS BCR RPL10 TF TPO GATA2 RPL27 RPL5 HLA-DQB1 RAN SCT
CD38 RPS17 GPI KIT MOS PTS CD2 RPL35A CD34 RPS29 RPS15A PIGA HAMP HP BAD KY STAT3 RPL13 RPS2 FLVCR1 HLA-A TNF MKI67 CD28 TEC
ARC RPL36A RPL11 RPS16 RPL9 RPS6 HLA-B RPL15 CRP REN RPS27A RPS7 RHD NODAL RPS26 CD4 DKC1 MYC JAK2 CD5 IL2RA RPS28 MPL ADA2 CPM
IL2 RPS15 MDM2 RPL36 NRM RPL22 CAD RPS14 SCD ACE CSK CD36 PGD HBA1 ACADVL ABO HLA-DRB1 RPS24 FLT3 RPS19 G6PD MYB FOXP3 HLA-C RPS20
